GO0018685 alkane 1 monooxygenase activity
Homo sapiens, miEAA, miRWalk GO mature

microRNAs (1):
- hsa-miR-26b-5p
